Organism: Escherichia coli K-12 MG1655
Source: iModulonDB, dataset precise1k
Method: independent component analysis of an RNA expression compendium
Expression variance explained: 0.17%

Member genes:
- yaaY (b0024): DUF2575 domain-containing protein YaaY [Function unknown]
- dapB (b0031): 4-hydroxy-tetrahydrodipicolinate reductase [Amino acid transport and metabolism]
- mraZ (b0081): DNA-binding transcriptional repressor MraZ [Transcription]
- rsmH (b0082): 16S rRNA m(4)C1402 methyltransferase [Translation, ribosomal structure and biogenesis]
- ftsL (b0083): cell division protein FtsL [Cell cycle control, cell division, chromosome partitioning]
- murE (b0085): UDP-N-acetylmuramoyl-L-alanyl-D-glutamate--2,6-diaminopimelate ligase [Cell wall/membrane/envelope biogenesis]
- murF (b0086): D-alanyl-D-alanine-adding enzyme [Cell wall/membrane/envelope biogenesis]
- mraY (b0087): phospho-N-acetylmuramoyl-pentapeptide-transferase [Cell wall/membrane/envelope biogenesis]
- murD (b0088): UDP-N-acetylmuramoyl-L-alanine--D-glutamate ligase [Cell wall/membrane/envelope biogenesis]
- ftsW (b0089): putative lipid II flippase FtsW [Cell cycle control, cell division, chromosome partitioning]
- murG (b0090): N-acetylglucosaminyl transferase [Cell wall/membrane/envelope biogenesis]
- murC (b0091): UDP-N-acetylmuramate--L-alanine ligase [Cell wall/membrane/envelope biogenesis]
- yacH (b0117): DUF3300 domain-containing protein YacH [Cell wall/membrane/envelope biogenesis]
- yafK (b0224): L,D-transpeptidase domain-containing protein YafK [Cell wall/membrane/envelope biogenesis]
- pepD (b0237): peptidase D [Amino acid transport and metabolism]
- pdeL (b0315): DNA-binding transcriptional activator/c-di-GMP phosphodiesterase PdeL [Transcription]
- yahD (b0318): ankyrin repeat-containing protein YahD [Function unknown]
- yahJ (b0324): putative deaminase with metallo-dependent hydrolase domain [Nucleotide transport and metabolism]
- baeR (b2079): DNA-binding transcriptional activator BaeR [Transcription]
- pspG (b4050): phage shock protein G [Function unknown]
- yjhV (b4286): KpLE2 phage-like element; putative uncharacterized protein YjhV [Function unknown]
- fecE (b4287): ferric citrate ABC transporter ATP binding subunit [Inorganic ion transport and metabolism]
- fecD (b4288): ferric citrate ABC transporter membrane subunit FecD [Inorganic ion transport and metabolism]
- fecB (b4290): ferric citrate ABC transporter periplasmic binding protein [Inorganic ion transport and metabolism]
- fecA (b4291): ferric citrate outer membrane transporter [Inorganic ion transport and metabolism]
- fecR (b4292): regulator for fec operon, periplasmic [Inorganic ion transport and metabolism]
- fecI (b4293): RNA polymerase sigma factor FecI [Transcription]
- insA-7 (b4294): KpLE2 phage-like element; IS1 repressor protein InsA [Replication, recombination and repair]
- yjhU (b4295): KpLE2 phage-like element; putative DNA-binding transcriptional regulator YjhU [Transcription]
- yjhF (b4296): KpLE2 phage-like element; putative transporter YjhF [Inorganic ion transport and metabolism]
- yjhG (b4297): KpLE2 phage-like element; D-xylonate dehydratase [Amino acid transport and metabolism]
- yjhH (b4298): KpLE2 phage-like element; putative 2-dehydro-3-deoxy-D-pentonate aldolase [Amino acid transport and metabolism]
- yjhI (b4299): KpLE2 phage-like element; putative DNA-binding transcriptional regulator YjhI [Transcription]
- sgcR (b4300): KpLE2 phage-like element; putative DNA-binding transcriptional regulator SgcR [Transcription]
- sgcE (b4301): KpLE2 phage-like element; putative epimerase SgcE [Carbohydrate transport and metabolism]
- sgcA (b4302): putative PTS enzyme IIA component SgcA [Carbohydrate transport and metabolism]
- sgcQ (b4303): KpLE2 phage-like element; putative nucleoside triphosphatase [Function unknown]
- sgcC (b4304): putative PTS enzyme IIC component SgcC [Carbohydrate transport and metabolism]
- sgcX (b4305): KpLE2 phage-like element; putative endoglucanase with Zn-dependent exopeptidase domain [Carbohydrate transport and metabolism]
- yjhP (b4306): KpLE2 phage-like element; putative methyltransferase YjhP [Translation, ribosomal structure and biogenesis]
- yjhQ (b4307): KpLE2 phage-like element; putative acetyltransferase TopAI antitoxin YjhQ [Function unknown]
- yjhR (b4308): KpLE2 phage-like element; PLD-like domain-containing protein YjhR [Replication, recombination and repair]
- nanS (b4309): N-acetyl-9-O-acetylneuraminate esterase [Function unknown]
- nanM (b4310): N-acetylneuraminate mutarotase [Cell wall/membrane/envelope biogenesis]
- nanC (b4311): N-acetylneuraminic acid outer membrane channel [Cell wall/membrane/envelope biogenesis]
- fimB (b4312): regulator for fimA [Transcription]
- fimE (b4313): regulator for fimA [Transcription]
- yjiG (b4329): Gate family protein YjiG [Function unknown]
- yjjY (b4402): protein YjjY
- ymjB (b4524): pseudo
- sgcB (b4565): putative PTS enzyme IIB component SgcB [Carbohydrate transport and metabolism]
- topAI (b4566): KpLE2 phage-like element; toxin of the TopAI-YjhQ toxin-antitoxin system, TopA inhibitor [Function unknown]
- ykgS (b4688): CP4-6 prophage; protein YkgS [Function unknown]
- ytiA (b4715): uncharacterized protein YtiA [Function unknown]

iModulon: baeR KO iModulon
Function: baeR KO
Category: Uncharacterized
